# PMC5726441 F1

Organism: Homo sapiens
Source: Enrichr library PFOCR Pathways 2023
Set type: genes read from a pathway figure of a published paper
Resource: https://pfocr.wikipathways.org/

Genes (11):
- BTK (Bruton tyrosine kinase)
- C2 (complement C2)
- INPP4B (inositol polyphosphate-4-phosphatase type II B)
- ITK (IL2 inducible T cell kinase)
- PDK1 (pyruvate dehydrogenase kinase 1)
- PI3 (peptidase inhibitor 3)
- PTEN (phosphatase and tensin homolog)
- RHEB (Ras homolog, mTORC1 binding)
- TEC (tec protein tyrosine kinase)
- TSC1 (TSC complex subunit 1)
- TSC2 (TSC complex subunit 2)

Study: PMC5726441
